Relations of Homo sapiens PGM1 in curated interaction databases, through Pathway Commons

PGM1 interacts with ABAT (BioGRID) [PMID 26344197]; ABHD11 (BioGRID) [PMID 26344197]; ACO2 (BioGRID) [PMID 31536960]; ADH5 (BioGRID) [PMID 35831314]; ADPRS (BioGRID) [PMID 31536960]; AGRN (BioGRID) [PMID 29872149]; AKR1C3 (BioGRID) [PMID 35831314]; ALDH1B1 (BioGRID) [PMID 26344197]; ALDH2 (BioGRID) [PMID 26344197]; ANXA1 (BioGRID) [PMID 35831314]; ANXA11 (BioGRID) [PMID 35831314]; APP (BioGRID) [PMID 21832049]; ARCN1 (BioGRID) [PMID 31536960]; ARHGAP24 (BioGRID) [PMID 36168627]; ATF1 (BioGRID) [PMID 25192599]; ATIC (BioGRID) [PMID 26344197]; BAP1 (BioGRID) [PMID 35446349]; BROX (BioGRID) [PMID 35831314]; CAT (BioGRID) [PMID 26344197]; CHMP4C (BioGRID) [PMID 31586073]; CLIC1 (BioGRID) [PMID 31536960]; CMBL (BioGRID) [PMID 35831314]; CMPK1 (BioGRID) [PMID 31536960]; COA7 (BioGRID) [PMID 31536960]; DNAJB6 (IntAct/BioGRID) [PMID 23414517].
PGM1 interacts with EMC1 (BioGRID) [PMID 27342126]; EMC2 (BioGRID) [PMID 27342126]; ENO1 (BioGRID) [PMID 26344197]; ENO3 (IntAct/BioGRID) [PMID 23414517]; EXOC2 (BioGRID) [PMID 26344197]; FAH (BioGRID) [PMID 26344197]; FDX1 (BioGRID) [PMID 31536960]; FDX2 (BioGRID) [PMID 31536960]; FEN1 (BioGRID) [PMID 31536960]; FH (BioGRID) [PMID 22939629]; FUBP1 (BioGRID) [PMID 22939629]; FUS (BioGRID) [PMID 25192599]; GALK2 (BioGRID) [PMID 26344197]; GATD3 (BioGRID) [PMID 35831314]; GCG (IntAct) [PMID 31585087]; GCSH (BioGRID) [PMID 31536960]; GLOD4 (BioGRID) [PMID 31536960]; GPD1L (BioGRID) [PMID 26344197]; GPI (BioGRID) [PMID 26344197, 31536960]; GRB2 (IntAct) [PMID 31585087]; GRHPR (BioGRID) [PMID 22939629, 26344197, 31536960]; GSTO1 (BioGRID) [PMID 31536960]; GSTP1 (BioGRID) [PMID 31536960]; GYPB (IntAct) [PMID 31585087]; HINT2 (BioGRID) [PMID 31536960].
PGM1 interacts with HNF4A (BIND) [PMID 14988562]; HSCB (IntAct) [PMID 24606901]; HSPA8 (BioGRID) [PMID 32687490]; HSPB2 (IntAct/BioGRID) [PMID 26465331]; IDH2 (BioGRID) [PMID 31536960]; IGF1R (IntAct) [PMID 34591642]; KIF1B (IntAct/BioGRID) [PMID 23414517]; KYAT3 (BioGRID) [PMID 26344197]; LDHA (BioGRID) [PMID 26344197]; LDHB (BioGRID) [PMID 26344197]; LIFR (IntAct) [PMID 31585087]; LINC01554 (BioGRID) [PMID 30809309]; LOXL2 (BioGRID) [PMID 31409639]; LRRK2 (IntAct) [PMID 31046837]; LTA4H (BioGRID) [PMID 26344197]; MAPT (IntAct) [PMID 35063084]; MARCHF8 (BioGRID) [PMID 32614325]; MDH1 (BioGRID) [PMID 22939629, 26344197]; MYDGF (BioGRID) [PMID 35831314]; NDUFAB1 (BioGRID) [PMID 31536960]; NIT2 (BioGRID) [PMID 22939629]; NLRP3 (BioGRID) [PMID 30653357]; NTRK1 (BioGRID) [PMID 25921289]; OAT (BioGRID) [PMID 26344197]; OGT (BioGRID) [PMID 32994395].
PGM1 interacts with PAK1 (IntAct/DIP) [PMID 17389360]; PARK7 (BioGRID) [PMID 31536960]; PAXIP1 (BioGRID) [PMID 22990118]; PEA15 (BioGRID) [PMID 24710276]; PGLS (BioGRID) [PMID 31536960]; PGM2 (BioGRID) [PMID 22939629, 26344197]; PGM3 (BioGRID) [PMID 26344197]; POT1 (IntAct/BioGRID) [PMID 21044950]; PRDX6 (BioGRID) [PMID 26344197, 31536960]; PRKN (BioGRID) [PMID 35256949, 35509820]; RNF123 (BioGRID) [PMID 29676528]; RPS11 (BioGRID) [PMID 35271311]; RPTOR (BioGRID) [PMID 25940091]; S100A1 (BioGRID/HPRD) [PMID 8894274]; S100B (BioGRID/HPRD) [PMID 8894274]; SAR1B (BioGRID) [PMID 35271311]; SCCPDH (BioGRID) [PMID 26344197]; SOD1 (BioGRID) [PMID 26344197, 31536960]; SORD (BioGRID) [PMID 26344197]; TALDO1 (BioGRID) [PMID 22939629, 26344197]; TENT5C (BioGRID) [PMID 32963011]; TERF1 (IntAct/BioGRID) [PMID 21044950]; TERF2IP (IntAct/BioGRID) [PMID 21044950]; TINF2 (IntAct/BioGRID) [PMID 21044950]; TPI1 (BioGRID) [PMID 26344197, 31536960].
PGM1 interacts with TRIM67 (BioGRID) [PMID 36215168]; TXNL1 (BioGRID) [PMID 31536960]; UBA5 (IntAct/BioGRID) [PMID 20562859]; UCHL1 (BioGRID) [PMID 31536960]; UQCRFS1 (BioGRID) [PMID 26344197]; USP4 (BioGRID) [PMID 23022198].